microRNA set: cytochrome complex (GO:0070069)
Species: Mus musculus
Database: miEAA, GO Annotations indirect mature

microRNAs (22):
mmu-miR-1949, mmu-miR-1187, mmu-miR-495-3p, mmu-miR-345-5p, mmu-miR-466a-5p, mmu-miR-1906, mmu-miR-103-3p, mmu-miR-1192, mmu-miR-466i-5p, mmu-miR-297c-5p, mmu-miR-466e-5p, mmu-miR-129-5p, mmu-miR-466l-5p, mmu-miR-511-3p, mmu-miR-466d-5p, mmu-miR-297b-5p, mmu-miR-466k, mmu-miR-107-3p, mmu-miR-1198-5p, mmu-miR-466p-5p, mmu-miR-669f-3p, mmu-miR-297a-5p
